Organism: Drosophila melanogaster
Source: FlyBase phenotype annotations (phenotypic class, or the anatomical structure affected)

Genes whose perturbation gives this phenotype (225):
- Abl: Abl<ΔCR1.EGFP> (embryonic stage 15) PMID:31318326; Abl<4> (embryonic stage 15) PMID:31318326
- Ace: Ace<j21> (somatic clone, third instar larval stage L2) PMID:15469930; Ace<j50> (somatic clone, third instar larval stage L2) PMID:15469930
- acj6: acj6<6> (male, cell autonomous) PMID:15247920; acj6<6> (somatic clone, cell autonomous) PMID:15247920; acj6<6> (male, ectopic) PMID:15247920; 3 more
- ACOX1: Acox1<CR00998-TG4.1> (decreased number) PMID:32169171
- Ada2b: Ada2b<1> PMID:18188155
- Alk: Alk<9> (somatic clone) PMID:17350579; Alk<1> (somatic clone) PMID:17350579; Alk<8> (somatic clone) PMID:17350579
- alphaCOP: αCOP<2750> (adult stage, somatic clone) PMID:37498742
- amn: amn<1> (third instar larval stage) PMID:21422168
- Ank2: Ank2<f02001> (third instar larval stage) PMID:22153373; Ank2<XLΔ> (larval stage) PMID:25800091
- Aplip1 (APPL-interacting protein 1): Aplip1<EK4> PMID:16332540
- Appl: Appl<d> (adult stage) PMID:31354437; Appl<d> (larval stage, somatic clone) PMID:37712356
- Arl6IP1: Arl6IP1<KO2> (third instar larval stage) PMID:35346366; Arl6IP1<KO1> (third instar larval stage) PMID:35346366
- Arl8: Arl8<e00336> (larval stage) PMID:30115618
- Ask1 (Apoptotic signal-regulating kinase 1): Ask1<MI02915> (adult stage) PMID:33296670
- Atg1 (Autophagy-related 1): Atg1<25> (third instar larval stage) PMID:21589871; Atg1<3> (larval stage) PMID:19144852
- Atg6 (Autophagy-related 6): Atg6<1> (P-stage) PMID:32165611
- Atg7: Atg7<d4> (P-stage) PMID:32165611
- Atg9: Atg9<B5> (embryonic stage) PMID:31740789
- atl: atl<2> (larval stage) PMID:27605706
- Atpalpha: Atpα<TTTF> (adult stage) PMID:38767491; Atpα<D580F> (adult stage) PMID:38767491; Atpα<A576T> (adult stage) PMID:38767491; 2 more
- axed: axed<2094> (adult stage) PMID:28683272; axed<CrisprA> (adult stage, somatic clone) PMID:28683272; axed<CrisprC> (adult stage, somatic clone) PMID:28683272; 6 more
- axo: axo<P12> (heat sensitive) PMID:10037607
- babo: babo<52> (somatic clone) PMID:20035736; babo<32> PMID:9887103
- Br140: Br140<S203> (somatic clone, third instar larval stage) PMID:18516287; Br140<S781> (somatic clone, third instar larval stage) PMID:18516287
- brat: brat<2L-192-9> (somatic clone) PMID:16564014
- brm: brm<9573> PMID:17164414
- bsk: bsk<flp147E> (pupal stage, somatic clone) PMID:20035736; bsk<LL02244> (adult stage) PMID:31068592; bsk<H15> (somatic clone) PMID:20035736; 4 more
- bum: bum<unspecified> PMID:17164414
- cac (cacophony): cac<K> (adult stage, somatic clone) PMID:33296670; cac<F> (adult stage, somatic clone) PMID:33296670
- caps: caps<02937> PMID:11677048
- Cdc42: Cdc42<2> (adult stage) PMID:26801180; Cdc42<4> PMID:12716918
- Cdk2: Cdk2<3> (third instar larval stage) PMID:28196412
- Cdk5alpha: Cdk5α<20C> (adult stage, progressive, somatic clone) PMID:22228754
- CenG1A (Centaurin gamma 1A): CenG1A<Δ9> (larval stage) PMID:37470098
- CG8814: Acbp7<EY12940> (adult stage) PMID:39271061
- CG9003: CG9003<indel> (adult stage) PMID:31068592
- ChAT: ChAT<ts2> (somatic clone, third instar larval stage L2, heat sensitive) PMID:15469930
- chb: chb<2> PMID:25694447
- cher: cher<EPSΔ5> (embryonic stage) PMID:28894005; cher<1> (embryonic stage) PMID:28894005; cher<Q1042X> (embryonic stage) PMID:28894005
- chic (chickadee): chic<Δ29-33> (P-stage, somatic clone) PMID:32191286; chic<Δ29-33> (adult stage, somatic clone) PMID:32191286
- chif: chif<BG02820a> (third instar larval stage) PMID:21943192
- comm (commissureless): comm<5> (cell autonomous) PMID:12202032
- Crag: Crag<GG43> (larval stage) PMID:41325493
- Csp: Csp<U1> (larval stage) PMID:11395008; Csp<X1> (larval stage) PMID:11395008
- Cyfip: Cyfip<85.1> PMID:15385157
- D: D<89> PMID:22648855
- DAAM: DAAM<Ex1> (adult stage) PMID:26801180; DAAM<Ex4> (adult stage) PMID:26801180; DAAM<Ex68> (embryonic stage) PMID:29487108
- dally: dally<unspecified> PMID:17164414
- daw: daw<ex32> PMID:18171686
- Dcr-1: Dcr-1<LL06357> (somatic clone) PMID:19013069
- DCTN1-p150: DCTN1-p150<Δ22> PMID:25694447
- Dhc64C: Dhc64C<4-19> (larval stage) PMID:11056531; Dhc64C<4-19> (larval stage) PMID:36868541
- DIP-beta: DIP-β<1-95> (adult stage) PMID:31300277
- Dlic: Dlic<1157> (somatic clone) PMID:18758451
- dnc: Pde4<dnc-1> PMID:14960616
- drl: drl<P3.765> (embryonic stage) PMID:9491984
- Drp1: Drp1<1> (adult stage, somatic clone) PMID:31101394; Drp1<2> (adult stage, somatic clone) PMID:31101394
- drpr: drpr<Δ5> (adult stage, somatic clone) PMID:33296670
- ds: ds<1> PMID:15102705; ds<33k> PMID:15102705
- Dscam1: Dscam1<18> (larval stage, somatic clone) PMID:37712356; Dscam1<+t73.3> (ectopic) PMID:23666178; Dscam1<21> (embryonic stage) PMID:39349058; 3 more
- dsh (dishevelled): dsh<6> PMID:17032066; dsh<ΔPDZ> (larval stage) PMID:35542970; dsh<1> (adult stage) PMID:26801180; 1 more
- dysc: dysc<c05107> (third instar larval stage) PMID:21943192
- E(z): E(z)<731> (somatic clone) PMID:16495309
- Eb1: Eb1<5> (embryonic stage) PMID:34228717; Eb1<04524> (embryonic stage) PMID:34228717; Eb1<04524> PMID:22764224
- Efa6: Efa6<GX6w-> (embryonic stage) PMID:31718774; Efa6<GX6w+> (embryonic stage) PMID:31718774; Efa6<KO1> (embryonic stage) PMID:31718774
- Egfr: Egfr<E3> PMID:1551482
- emc: emc<ip15> (embryonic stage) PMID:7956831
- ena: ena<210> (adult stage, somatic clone) PMID:32191286; ena<Δ151> (adult stage, somatic clone) PMID:32191286; ena<GC12> PMID:7535279; 9 more
- EndoB: EndoB<4> (pupal stage) PMID:34933093
- enok: enok<K1293> (somatic clone, third instar larval stage) PMID:18516287; enok<Q253> (somatic clone, third instar larval stage) PMID:18516287
- Fak: Fak<CG1> PMID:17360775
- Fer1HCH: Fer1HCH<00451> (embryonic stage) PMID:26192321
- Fer2LCH: Fer2LCH<00035> (embryonic stage) PMID:26192321
- Fmr1: Fmr1<Δ50M> (adult stage, somatic clone, conditional) PMID:18321984; Fmr1<unspecified> (ectopic) PMID:23666178; Fmr1<Δ50M> (adult stage, somatic clone) PMID:18321984; 1 more
- for: for<20-29> (embryonic stage) PMID:27098704
- Frl: Frl<Ex83> (adult stage, somatic clone) PMID:26801180; Frl<ExK62> (adult stage, somatic clone) PMID:26801180; Frl<Ex88> (adult stage, somatic clone) PMID:26801180
- fz: fz<15> PMID:17032066
- fz2: fz2<C1> PMID:17032066
- Galphaq: Gαq<1> (third instar larval stage) PMID:28196412
- gammaCOP: γCOP<10> (adult stage, somatic clone) PMID:37498742
- gcm: gcm<1> (embryonic stage) PMID:7553844
- gfzf: gfzf<CZ811> (adult stage, somatic clone) PMID:31101394; gfzf<541> (adult stage, somatic clone) PMID:31101394; gfzf<CU338> (adult stage, somatic clone) PMID:31101394
- gl: gl<60j> PMID:26952983
- Gp93: Gp93<EY06213> (third instar larval stage) PMID:28196412
- Graf: Graf<1> (adult stage, somatic clone) PMID:33892766; Graf<1> (adult stage) PMID:33892766
- grp: grp<A196> (larval stage, somatic clone, conditional) PMID:34158506
- Gyc76C: Gyc76C<KG03723ex173> (embryonic stage) PMID:24284209
- heca (headcase): heca<N954> (somatic clone, third instar larval stage) PMID:18516287; heca<C111> (somatic clone, third instar larval stage) PMID:18516287
- Hem: Hem<03335> PMID:15385157
- hep: hep<r75> (somatic clone) PMID:20035736; hep<r75> (adult stage) PMID:33296670; hep<1> PMID:17032066; 1 more
- hiw: hiw<ΔN> (somatic clone) PMID:33296670; hiw<ΔN> (third instar larval stage, conditional) PMID:31492772; hiw<ΔN> (adult stage) PMID:28683272
- hop: hop<Tum> PMID:14654218
- Hr39 (Hormone receptor-like in 39): Hr39<C13> (pupal stage) PMID:33758182; Hr39<C13> (adult stage) PMID:33758182
- Hsc70-4: Hsc70-4<Δ11> (larval stage) PMID:11395008; Hsc70-4<Δ19> (larval stage) PMID:11395008; Hsc70-4<Δ356> (larval stage) PMID:11395008; 1 more
- Hus1-like: Hus1-like<MI11259> (larval stage, conditional) PMID:34158506
- jeb: jeb<SH0422> (somatic clone) PMID:17350579
- Jra: Jra<IA109> (larval stage) PMID:41325467
- kermit: kermit<ex31> (embryonic stage) PMID:24284209
- Khc: Khc<27> (larval stage) PMID:36868541; Khc<BD> PMID:8913751; Khc<KO.mutA> (third instar larval stage) PMID:27512046; 3 more
- l(1)3Db: l(1)3Db<X1> PMID:9226453
- l(3)3425: l(3)3425<unspecified> PMID:17164414
- l(3)3456: l(3)3456<unspecified> PMID:17164414
- l(3)8172: l(3)8172<8172> PMID:17164414
- l(3)9374: l(3)9374<9374> PMID:17164414
- lace: lace<U2> (adult stage, somatic clone) PMID:30778062
- Lar: Lar<5.5> (adult stage, somatic clone) PMID:18356078; Lar<451> (somatic clone, third instar larval stage) PMID:18356078; Lar<5.5> (somatic clone, third instar larval stage) PMID:18356078; 2 more
- lic (licorne): lic<G0252> (adult stage) PMID:33296670
- Liprin-alpha: Liprin-α<E> (pupal stage, somatic clone) PMID:31353313
- Lis-1: Lis-1<E415> (adult stage) PMID:26598558; Lis-1<k13209> (adult stage) PMID:26598558
- loco: loco<Δ13> (embryonic stage) PMID:10079238
- lola (longitudinals lacking): lola<e76> (somatic clone) PMID:17634136; lola<5D2> (somatic clone) PMID:17634136; lola<T38-1> (embryonic stage) PMID:27098704; 5 more
- mamo: mamo<as> (P-stage, somatic clone) PMID:38906235
- Marf: Marf<J> (adult stage, somatic clone) PMID:31101394
- mbc: mbc<4.25> PMID:9808621; mbc<1.63> PMID:9808621
- Mbs: Mbs<H2568> (somatic clone, third instar larval stage) PMID:18516287
- mei-41: mei-41<29D> (larval stage, conditional) PMID:34158506
- milt: milt<EY14443> (adult stage, somatic clone) PMID:31101394; milt<92> PMID:16717129
- mir-8: mir-8<Δ> (embryonic stage) PMID:25135978
- Mitofilin: Mitofilin<LL02849> (third instar larval stage) PMID:28904209; Mitofilin<LL02849> (third instar larval stage) PMID:29456190
- Mkk4 (MAP kinase kinase 4): Mkk4<e01485> (somatic clone) PMID:20035736; Mkk4<e01485> (adult stage) PMID:33296670
- mle: mle<nap-ts1> (conditional ts) PMID:14960616
- mRNA-cap (mRNA-capping-enzyme): pir<5G10> PMID:9405700
- msi: msi<1> (adult stage, cell autonomous) PMID:34525368
- msps: msps<A> (embryonic stage) PMID:34228717; msps<146> (embryonic stage) PMID:34228717
- mTor: mTor<LL04239> (somatic clone) PMID:22921367; mTor<ΔP> (somatic clone) PMID:22921367
- mus101: mus101<A> (larval stage, conditional) PMID:34158506
- mys: mys<ts1> (larval stage) PMID:41325493; mys<1> (larval stage, somatic clone) PMID:41325493
- Nab2: Nab2<ex3> (adult stage) PMID:34791182; Nab2<ex3> (adult stage) PMID:25980665; Nab2<ex3> (adult stage) PMID:38985523; 1 more
- Nf-YC: Nf-YC<40>; Nf-YC<40> (somatic clone) PMID:18978774; Nf-YC<40> (somatic clone); 2 more
- Nlg4: Nlg4<KO10> (adult stage) PMID:28366281; Nlg4<KO10> (third instar larval stage) PMID:28912273
- Nmnat: Nmnat<2> (adult stage, somatic clone) PMID:34384519; Nmnat<Δ4790-1> (adult stage, somatic clone) PMID:28683272; Nmnat<1> (adult stage, somatic clone) PMID:28683272
- Nos (Nitric oxide synthase): Nos<ΔN-ter> (P-stage) PMID:26771490; Nos<Δall> (P-stage) PMID:26771490; Nos<Δ15> (P-stage) PMID:26771490
- not: not<02069> PMID:18188155
- Nrg: Nrg<l7> (embryonic stage) PMID:25135978; Nrg<l10> (conditional ts) PMID:11163263; Nrg<l4> (embryonic stage) PMID:25135978; 1 more
- Nrk: Nrk<k14301> (third instar larval stage) PMID:21943192
- Nrt: Nrt<5> (embryonic stage) PMID:9491984; Nrt<1> (embryonic stage) PMID:9491984
- Nrx-1: Nrx-1<273> (adult stage) PMID:28366281; Nrx-1<Δ83> (adult stage) PMID:28366281; Nrx-1<273> (adult stage, somatic clone) PMID:28366281; 1 more
- nudE: nudE<39A> (third instar larval stage) PMID:25908857
- numb: numb<EY03840> (embryonic stage) PMID:39334829; numb<1> (embryonic stage) PMID:39334829; numb<EY03852> (embryonic stage) PMID:39334829
- olf413: olf413<SG1.1> (embryonic stage) PMID:38326892; olf413<MI02014-TG4.0> (embryonic stage) PMID:38326892
- Opa1: Opa1<s3475> (adult stage) PMID:31101394; Opa1<s3475> (adult stage, decreased number, somatic clone - tissue specific) PMID:39177028
- orion: orion<1> (adult stage, cell non-autonomous) PMID:33758182; orion<1> (pupal stage) PMID:33758182; orion<ΔC> (adult stage) PMID:33758182
- otk: otk<1> PMID:11604138; otk<3> PMID:11604138
- pasha: pasha<LL03660> (somatic clone) PMID:19013069
- Pect: Pect<omb362> (adult stage, progressive, somatic clone) PMID:30737130; Pect<38K> (adult stage, progressive, somatic clone) PMID:30737130; Pect<LL06325> (adult stage, progressive, somatic clone) PMID:30737130; 1 more
- Piezo (piezo): Piezo<KO> (larval stage) PMID:41325493; Piezo<KO> (larval stage, conditional) PMID:34158506
- Pink1: Pink1<5> (adult stage) PMID:31101394; Pink1<5> (third instar larval stage) PMID:29456190
- PlexA: PlexA<22> (P-stage) PMID:38738602; PlexA<ΔSema> (P-stage) PMID:38738602
- plum: plum<Δ1> (adult stage, cell non-autonomous, somatic clone) PMID:31611773; plum<V11X> PMID:31611773; plum<Δ1> (adult stage) PMID:31068592
- pros: pros<17.17> (somatic clone) PMID:18978774; pros<B149> PMID:11262236; pros<S8> PMID:11262236; 3 more
- Ptp69D: Ptp69D<D1689> (somatic clone, third instar larval stage) PMID:18356078; Ptp69D<10363> PMID:17164414; Ptp69D<18> (larval stage) PMID:18356078
- Ptpmeg: Ptpmeg<1> PMID:17138662; Ptpmeg<1> (somatic clone, cell non-autonomous) PMID:17138662
- Rab10: Rab10<CRISPR> (larval stage) PMID:41325493
- Rab5: Rab5<2> (somatic clone, third instar larval stage) PMID:18758452
- Rac1: Rac1<J11> (adult stage, somatic clone) PMID:38049063; Rac1<J11> (somatic clone) PMID:17032066
- RASSF8: boa<unspecified> PMID:17164414
- raw: raw<dcp-1> (third instar larval stage, conditional) PMID:31492772; raw<k04306> PMID:7789767; raw<k03514> PMID:7789767; 1 more
- Remo: Remo<1A3> (adult stage, somatic clone) PMID:38049063
- Ret: Ret<LM1> (larval stage) PMID:29361562
- rho: rho<unspecified> PMID:17164414
- RhoGAP100F: RhoGAP100F<w46> (pupal stage, somatic clone) PMID:31353313
- ringer: ringer<915> PMID:27422099; ringer<915> (third instar larval stage) PMID:27422099; ringer<915> (embryonic stage) PMID:27422099
- rl (rolled): rl<1> (third instar larval stage) PMID:28196412
- robl: robl<Z> (larval stage) PMID:10402468
- robo1: robo1<2> PMID:17409115; robo1<1> PMID:20808815; robo1<1> (embryonic stage) PMID:33091076
- robo2: robo2<ΔIg1.4xHA> (embryonic stage) PMID:34411419
- robo3: robo3<1> (adult stage) PMID:27780041
- rsh: rsh<1> (third instar larval stage) PMID:21422168
- Rtca: Rtca<Δ> (larval stage) PMID:41325493
- RtcB: RtcB<1-4B> (larval stage) PMID:41325493
- Rtnl1: Rtnl1<1.W> (third instar larval stage) PMID:28742022
- rut: Adcy1<rut-1> (third instar larval stage) PMID:21422168; Adcy1<rut-2080> (conditional ts) PMID:14960616; Adcy1<rut-1> (conditional ts) PMID:14960616
- Sarm: Sarm<896> (adult stage, somatic clone) PMID:28683272; Sarm<896> (adult stage, somatic clone) PMID:33296670; Sarm<896> (adult stage) PMID:28683272; 1 more
- SCAR: SCAR<Δ37> PMID:15385157
- Sce: Sce<I48A.gen> (embryonic stage, maternal effect) PMID:26178786
- Scm: Scm<unspecified> PMID:17164414
- scrt: scrt<jo11> (adult stage, somatic clone - tissue specific) PMID:39154080
- sdk (sidekick): sdk<MB05054> (pupal stage) PMID:29361567; sdk<MB05054> (adult stage) PMID:29361567
- Sec15: Sec15<1> (somatic clone) PMID:15848801
- Sema1a: Sema1a<k13702> (somatic clone, cell autonomous) PMID:16611816; Sema1a<k13702> (somatic clone) PMID:17254975; Sema1a<k03509> (adult stage) PMID:26926907; 6 more
- seq: seq<22> PMID:10521399; seq<22> (dorsal, embryonic stage) PMID:10521399
- Ser: Ser<rev5-5> PMID:2125287
- Sgf11 (SAGA associated factor 11kDa): Sgf11<e01308> PMID:18188155
- Sh: Sh<16> (conditional ts) PMID:14960616; Sh<120> (conditional ts) PMID:14960616
- shot: shot<3> PMID:17409115; shot<3> (adult stage) PMID:31718774; shot<k03405> (embryonic stage) PMID:19409984; 3 more
- sim: sim<unspecified> PMID:17164414; sim<2> (somatic clone, third instar larval stage) PMID:21945234; sim<BB68> (somatic clone, third instar larval stage) PMID:21945234; 1 more
- sli: sli<2> PMID:10226006; sli<k04807b> (adult stage) PMID:27780041; sli<k04807b> (P-stage) PMID:31606342; 1 more
- slmb: slmb<3A1> (pupal stage, somatic clone) PMID:31068592
- slp1: slp1<hs.PC> (embryonic stage 17, heat sensitive) PMID:17091489
- slp2: slp2<hs.PC> (embryonic stage 17, heat sensitive) PMID:17091489
- slpr: slpr<BS06> (adult stage) PMID:33296670
- Smox: Smox<MB388> PMID:18171686
- sn: sn<28> PMID:40553926; sn<X2> PMID:40553926
- Sod1: Sod1<G85R> (larval stage) PMID:36868541
- SoxN: SoxN<GA1192> PMID:16979619
- spas (spastin): spas<5.75> (larval stage) PMID:27605706
- Spt-I (Serine palmitoyltransferase subunit I): Spt-I<P1> (adult stage, somatic clone) PMID:30778062
- spt4: spt4<Δ> (adult stage, somatic clone) PMID:39445331
- Spt5: Spt5<Δ> (adult stage, somatic clone) PMID:39445331
- Srpk79D: Srpk79D<P10036> PMID:19771148
- stai: stai<KO> (embryonic stage) PMID:34228717; stai<KO> (larval stage) PMID:34228717
- stan: stan<E59> (somatic clone) PMID:17350579
- Stat92E: Stat92E<06346> PMID:14654218
- Strip: Strip<dogi> (adult stage, somatic clone) PMID:26644129
- sw: sw<Dic-1> (larval stage) PMID:36868541
- Tace: Tace<19> (embryonic stage) PMID:36476876
- tai: tai<D61> (somatic clone, third instar larval stage) PMID:18516287
- tap: tap<Gal4> (adult stage, somatic clone) PMID:27385016; tap<Gal4> (adult stage) PMID:27385016; tap<Gal4> (P-stage) PMID:27385016
- tau (tau): tau<KO> (embryonic stage) PMID:34228717
- Tbcd: Tbcd<1> (adult stage, somatic clone) PMID:27666374
- tgo: tgo<1> PMID:9409674
- trio: trio<3> (pupal stage, somatic clone) PMID:31353313; trio<8> (somatic clone, third instar larval stage) PMID:18516287
- tum: tum<14> (embryonic stage) PMID:10521399
- tutl (turtle): tutl<23> PMID:24174674
- Uba1: Uba1<LL03617> (adult stage, somatic clone) PMID:18267091
- Uch: Uch<KO> (adult stage) PMID:38212312
- Unc-76: Unc-76<G0310> PMID:12925768
- Uvrag: Uvrag<LL03097> (adult stage) PMID:31068592
- vari (varicose): vari<327> (embryonic stage) PMID:28894005
- wnd: wnd<3> (third instar larval stage, conditional) PMID:27268300
- Wnk: Wnk<F1183> (adult stage, somatic clone) PMID:34384519; Wnk<G1286> (adult stage, somatic clone) PMID:34384519; Wnk<F1183> (P-stage, somatic clone) PMID:34384519
- Wnt2: Wnt2<O> PMID:17032066
- Wnt5: Wnt5<400> PMID:17032066
- zfh2 (Zn finger homeodomain 2): zfh2<vii-2> (embryonic stage) PMID:33705738
- zip: zip<1> (larval stage) PMID:41325493

Phenotype: axon
